Organism: Homo sapiens
Source: ChEA3 tissue library, brain
Content: genes co-expressed with the factor in samples of this tissue

Co-expressed genes (300):
RPS28, RPS26, RPL32, RPL37, RPL36, RPL11, ZNF90, CTB-63M22.1, NACA4P, SERF2, RPL28, AC006386.1, AC012005.1, RPS17, RPL35A, RPL31, HINT1, RPS21, RPL38, RPL12, GATC, RPL22, LRRC75A, RP11-621K7.1, RP11-36C20.1,
RPL13, RPS10, RPL17-C18orf32, RPL14, RP11-452G18.2, FAU, EIF5AL1, RPL27A, RPS2, RPL10A, FAM110A, KRTAP2-1, RPL24, LSM4, RPLP0P2, ANP32B, RPS20, RPL17, RPL35, H3-3A, ANKRD19P, PRICKLE4, ATP5F1AP2, AC016739.2, RPL18,
RPS13, RPS6, RPS16, RPSA, RP11-864N7.2, RPS23, RP11-302I18.1, RP11-74D3.2, RNASEK-C17orf49, RP11-510P12.1, RP11-575G13.3, AL591704.7, OR4F15, RP11-28B23.1, TRBJ2-5, RPL23A, RPL27, TMA7, COX5A, RPS7, COX7C, RFC5P1, NACA, ATP5F1E, RP11-1033H12.3,
YBX1P7, RPL36AL, ATP5MG, RANBP1, AC018738.2, RPS14, TRBJ2-2, RPS8, RPLP1, DUSP29, RPLP2, RP11-314A20.1, RPL37A, BTF3, ZNF519P4, SNRPF, KB-1125A3.10, PSMA6P3, NDUFS6, NTF6B, TRBJ2-3, SLC25A3, ELOB, RP11-397D21.1, RPS29,
KRTAP2-4, RP11-989E6.1, RP11-616M22.10, USP9YP15, TRAJ13, SYF2P1, RP13-77O11.8, SSX15P, AC126407.1, RP11-182J1.11, TSPY12P, AZU1P1, ABC8-43014700C16.1, FAM8A5P, RP13-77O11.11, RP11-272J7.6, RP11-111E14.2, AC024361.1, RP11-344N17.6, RP11-776A13.2, RP11-31A23.1, RP11-344N17.2, BRK1P2, RP4-555N2.4, UBE2DNL,
PTP4A1P5, IGLV3-22, YIPF2, TRAPPC2P8, IGKV2-18, ZNF736P4Y, GPM6BP1, GPM6BP2, IGHJ2P, RP11-25L5.2, OR8I4P, CTB-83J4.3, TRAJ5, TUBBP11, IGHV1OR15-2, RP11-5P18.11, OR7G15P, RP1-91N13.1, SNRPGP19, IGHV1-68, RP11-313I2.8, RP5-1014O16.10, RP11-557C9.3, DUX4L1, DUX4L2,
DUX4L3, DUX4L5, DUX4L6, CH17-60O17.4, RP11-506K19.2, USP9YP19, CT476828.1, CT476828.10, CT476828.12, CT476828.13, CT476828.14, CT476828.16, CT476828.17, CT476828.18, CT476828.19, CT476828.2, CT476828.23, CT476828.24, CT476828.25, CT476828.3, CT476828.4, CT476828.6, CT476828.9, CTD-2057D4.2, AC015818.6,
RPL37P21, AC010518.3, MTND1P1, RP11-275O4.4, RP5-964H19.4, IGHVII-67-1, RP11-646E18.3, RP11-413N13.1, RP11-468N14.3, CTD-3216D2.4, CH17-184J24.3, CH17-184J24.4, CH17-220P3.1, CH17-220P3.2, CH17-220P3.3, RP5-1021I20.7, ELOCP12, ELOCP6, GU182353.5, GU182355.5, AC005042.1, AC006499.9, AC008622.1, AC010518.2, AC011380.1,
AC012363.1, AC016734.1, AC022210.1, AC026449.1, AC055866.1, AC063956.1, AC063956.2, AC069499.1, AC073130.2, AC098784.1, AC104581.1, AC105009.1, AL135842.1, AL138751.1, AL158839.1, AL162426.1, AL356135.1, AP001888.1, CH17-184J24.5, CR759815.1, CR847794.1, CT476828.15, CT476828.7, CT476828.8, GU182339.12,
GU182339.6, GU182343.5, GU182347.12, GU182352.6, GU182354.3, GU182354.5, GU182358.3, IGHD1-1, IGHD1-14, IGHD1-20, IGHD1-26, IGHD1-7, IGHD1OR15-1A, IGHD1OR15-1B, IGHD2-15, IGHD2-2, IGHD2-21, IGHD2-8, IGHD3-16, IGHD3-22, IGHD3-3, IGHD3-9, IGHD4-11, IGHD4-17, IGHD4-23,
IGHD4-4, IGHD4OR15-4A, IGHD4OR15-4B, IGHD5-12, IGHD5-18, IGHD5-24, IGHD5-5, IGHD5OR15-5A, IGHD5OR15-5B, IGHD6-13, IGHD6-19, IGHD6-25, IGHD6-6, IGHD7-27, IGHVIII-22-2, MICG, NMTRS-TGA3-1, RP1-66C13.2, RP11-145M9.2, RP11-157B13.10, RP11-324E6.8, RP11-467N20.8, RP4-655C5.7, RP6-166C19.18, RP6-166C19.23,
TEX28P1, TEX28P2, TRBD1, TRDD1, TRDD2, TRDD3, USP9YP24, VN1R105P, WI2-1043J20.1, XXBAC-BCX105G6.11, ZNF736P12Y, IGHJ1P, IGLV3-30, IGHD2OR15-2A, IGHD2OR15-2B, RP11-1437A8.2, RFPL4AP7, GU182360.3, TSPY18P, TSPY19P, RP11-395E19.5, RP11-586K12.7, RP11-564H18.1, KRT18P53, REXO1L9P

Transcription factor: HIC1 (HIC ZBTB transcriptional repressor 1)
